GO term: positive regulation of respiratory burst
Species: Homo sapiens
Database: Gene Ontology annotations
Description: Any process that increases the rate frequency or extent of a phase of elevated metabolic activity, during which oxygen consumption increases; this leads to the production, by an NADH dependent system, of hydrogen peroxide (H2O2), superoxide anions and hydroxyl radicals.
Identifier: GO:0060267
Parent terms: is a positive regulation of metabolic process; is a regulation of respiratory burst
Regulates: positively regulates respiratory burst
Child terms with annotated genes: positive regulation of respiratory burst involved in inflammatory response (2)
Aspect: biological process
Evidence codes: IDA direct assay; IEA electronic annotation; IMP mutant phenotype

Genes annotated directly (7):
- CAMK1D (calcium/calmodulin dependent protein kinase ID): involved in, IMP PMID:15840691
- CLEC7A (C-type lectin domain containing 7A): involved in, IDA (occurs in dendritic cell) PMID:19358895
- IGHA1 (immunoglobulin heavy constant alpha 1): involved in, IDA PMID:24145934; IEA
- IGHA2 (immunoglobulin heavy constant alpha 2 (A2m marker)): involved in, IDA PMID:24145934; IEA
- INS (insulin): involved in, IDA PMID:9092559
- INSR (insulin receptor): involved in, IDA PMID:9092559
- JCHAIN (joining chain of multimeric IgA and IgM): involved in, IDA PMID:24145934

Further genes annotated to more specific terms (2):
- LBP (lipopolysaccharide binding protein)
- RPS19 (ribosomal protein S19)
